NTN3 (Homo sapiens): relations recorded in MSigDB transcription factor motif sets

NTN3 has its expression controlled by ARNT; EGR1; EGR2; EGR3; MAX; MAZ; MYC; NKX2-1; PAX4; SP1; TEAD1; TFAP4; ZIC1; ZIC2; ZIC3.